microRNA set: GO0031234 extrinsic to internal side of plasma membrane
Species: Mus musculus
Database: miEAA, miRWalk GO mature

microRNAs (26):
mmu-let-7b-5p, mmu-miR-124-3p, mmu-miR-134-5p, mmu-miR-136-5p, mmu-miR-149-5p, mmu-miR-15a-5p, mmu-miR-17-5p, mmu-miR-181a-5p, mmu-miR-181b-5p, mmu-miR-190a-5p, mmu-miR-19b-3p, mmu-miR-24-3p, mmu-miR-26a-5p, mmu-miR-297a-5p, mmu-miR-29a-3p, mmu-miR-29b-3p, mmu-miR-29c-3p, mmu-miR-301b-3p, mmu-miR-30e-5p, mmu-miR-324-3p, mmu-miR-340-5p, mmu-miR-34b-5p, mmu-miR-425-5p, mmu-miR-451a, mmu-miR-541-5p,
mmu-miR-9-5p
